Organism: Schizosaccharomyces pombe
Source: PomBase single-locus phenotype annotations

Genes whose perturbation gives this phenotype (1):
- tps1 (alpha,alpha-trehalose-phosphate synthase (UDP-forming)): tps1delta (deletion, Substance quantification) PMID:8021171

Phenotype: decreased cellular trehalose 6-phosphate level during heat shock
A cell phenotype observed in the vegetative growth phase of the life cycle in which the amount of trehalose 6-phosphate measured in a cell is lower than normal when the cell is subject to heat shock.
Identifier: FYPO:0002661
Synonyms: decreased cellular trehalose 6-phosphate level during vegetative growth and during heat shock; decreased cellular trehalose-6P level during heat shock; reduced cellular trehalose 6-phosphate level during heat shock
Parent terms: is a decreased cellular trehalose 6-phosphate level
